Compounds and their targets, DrugCentral
Organism: Hepatitis B virus

adefovir dipivoxil: Capsid protein (HBcAg; pEC50 7.08; unclassified)
adefovir dipivoxil: Protein P (P; inhibitor; mechanism of action; polyprotein)
entecavir: Capsid protein (HBcAg; pEC50 9.62; unclassified)
entecavir: Protein P (P; inhibitor; mechanism of action; polyprotein)
lamivudine: Protein P (P; inhibitor; mechanism of action; polyprotein)
telbivudine: Capsid protein (HBcAg; pEC50 6.09; unclassified)
telbivudine: Protein P (P; inhibitor; mechanism of action; pEC50 5.886; polyprotein)
tenofovir: Capsid protein (HBcAg; pEC50 6.62; unclassified)
